Drug targets in DrugBank (Homo sapiens), drug, status and target genes

N-acetyl-N'-beta-D-glucopyranosyl urea (experimental): PYGM
alpha-D-glucopyranosyl-2-carboxylic acid amide (experimental): PYGM
alpha-D-glucose-1-phosphate (experimental): PYGM
1-benzylimidazole (experimental): QPCT, CYP11B1
Glutamine t-butyl ester (experimental): QPCT
N-acetylhistamine (experimental): QPCT
Varoglutamstat (status not stated): QPCT
L-methionine (S)-S-oxide (experimental): RAB5A
Phosphoaminophosphonic acid guanylate ester (experimental): RAB8B
Benzoic acid (approved): RAB9A, SLC15A1, DAO
Farnesyl diphosphate (experimental): RABGGTB, RABGGTA, FDPS, FNTA, FDFT1, GGPS1, FNTB, KRAS
Geranylgeranyl diphosphate (experimental): RABGGTB, PGGT1B, RABGGTA, FDPS, FNTA, GGPS1, FNTB
Azathioprine (approved): RAC1, PPAT
Guanosine-5'-Diphosphate (experimental): RAC1, HRAS, EEF2, RAB8B, TUFM, CDC42, NME1, EEF1A1, TGM3, ARF4, RALA, SAR1B, RAB11A, ARL1, GSPT1, TGM2, GNAI1, ARL5B, ARL5A, GMDS, EFL1, NME2, RHOA, ARL3, EIF2S3, RAN, IRGC, RAB7A, RAP2A, ARF1, RHEB, ADSS1, RAB5A, ARF6, RAB9A, GNAT1
Amuvatinib (status not stated): RAD51, FLT3, MET, RET, KIT, PDGFRA
Belvarafenib (status not stated): RAF1
LErafAON (status not stated): RAF1
Naporafenib (status not stated): RAF1
Semapimod (status not stated): RAF1
iCo-007 (status not stated): RAF1
IRX-5183 (status not stated): RARA
Tamibarotene (status not stated): RARA, RARB
Arotinoid acid (experimental): RARB
3-Fluoro-4-{[(2R)-2-hydroxy-2-(5,5,8,8-tetramethyl-5,6,7,8-tetrahydro-2-naphthalenyl)acetyl]amino}benzoic acid (experimental): RARG
3-fluoro-4-[2-hydroxy-2-(5,5,8,8-tetramethyl-5,6,7,8,-tetrahydro-naphtalen-2-yl)-acetylamino]-benzoic acid (experimental): RARG
BMS-181156 (experimental): RARG
BMS184394 (experimental): RARG
CD564 (experimental): RARG
Dodecyl-Alpha-D-Maltoside (experimental): RARG
Isotretinoin (approved): RARG, RARA
LGD-1550 (status not stated): RARG, RARA, RARB, JUN
Palovarotene (approved): RARG
SR11254 (experimental): RARG
Trifarotene (approved): RARG, RARA, RARB
Tinlarebant (status not stated): RBP4
(4R,5R)-1,2-dithiane-4,5-diol (experimental): REL, RELA, NFKB1, RELB, NFKB2
Edasalonexent (status not stated): REL, RELA, NFKB1, RELB, NFKB2
Go-6976 (status not stated): REL, RELA, NFKB1, RELB, NFKB2, PRKCZ
Laquinimod (status not stated): REL, RELA, NFKB1, RELB, NFKB2, CXCL2
Parthenolide (approved): REL, RELA, NFKB1, RELB, NFKB2, IKBKB
